Organism: Mus musculus
Source: miEAA, GO Annotations indirect mature

microRNAs (7):
- mmu-miR-122-5p
- mmu-miR-101a-3p
- mmu-miR-149-5p
- mmu-miR-26b-5p
- mmu-miR-26a-5p
- mmu-miR-136-5p
- mmu-miR-5098

microRNA set: positive regulation of prostaglandin biosynthetic process (GO:0031394)
